# xedar

Organism: Homo sapiens
Source: Harmonizome dataset GeneRIF Biological Term Annotations
Set type: biological term
Association: gene-biological term associations from literature-supported statements describing functions of genes
Measurement: association by literature curation

Genes (7):
CASP8, EDA, EDA2R, EDAR, TP53, TRAF3, TRAF6
